Disease: holoprosencephaly 12
Species: Drosophila melanogaster
Database: Alliance of Genome Resources disease annotations
Description: A holoprosencephaly that is characterized by abnormal separation of the embryonic forebrain resulting in dysmorphic facial features and often, but not always, impaired neurologic development and that has material basis in heterozygous mutation in the CNOT1 gene on chromosome 16q21.
Identifier: DOID:0081398
Synonyms: holoprosencephaly 12, with or without pancreatic agenesis; HPE12
Parent terms: is a autosomal dominant disease; is a holoprosencephaly
Evidence codes: IEA electronic annotation

Associated genes (1):
- Not1 (Not1): implicated via orthology, IEA based on CNOT1 (Hsa)
